# ILF3 29590119 ChIP-Seq K562 Human BoneMarrow Leukemia

Organism: Homo sapiens
Source: Enrichr library ChEA 2022
Set type: target genes near binding peaks of a transcription factor in ChIP experiments
Resource: https://maayanlab.cloud/chea3/

Genes (700):
AAAS, ABHD8, ACER3, ACIN1, ACSS2, ACTN4, ACTR3C, ACYP2, ADAMTSL4, ADI1, ADO, ADTRP, AFF1, AFG3L2, AGPAT1, AHCY, AHCYL2, AK3, AKAP10, AKIRIN2, ALDH1A2, ALDH4A1, ALDOA, ALOXE3, AMACR,
AMMECR1, ANAPC1, ANGEL2, ANKHD1, ANKRD26, ANKRD50, AP3S2, AP5B1, APC, API5, APRT, ARCN1, ARF5, ARIH2, ARL5A, ARL8B, ARRDC2, ARRDC3, ARRDC4, ASPM, ASRGL1, ATAD2, ATAD2B, ATF3, ATF4,
ATG10, ATP6V0A2, ATP6V1B2, ATP6V1F, AUH, B3GALNT2, BBS10, BCDIN3D, BCL2L13, BDP1, BMS1, BNIP1, BORCS6, BRAF, BRAT1, BSDC1, BSG, C1GALT1, C2CD5, CA8, CACUL1, CALR, CAMK2G, CAMLG, CAPN2,
CAPRIN1, CASC3, CASD1, CCDC50, CCDC71L, CCDC88A, CCNC, CCND2, CCNJ, CCNL1, CDAN1, CDC20, CDC25A, CDC25C, CDK12, CDK13, CDK17, CDR2L, CEBPB, CEBPD, CENPA, CEP350, CEP85L, CFLAR, CHCHD10,
CHCHD3, CHD2, CHEK1, CHMP4C, CHMP7, CHST10, CLASP2, CLCN3, CLIC4, CLN6, CLPB, CLTC, CMAS, CMTM4, CMTR1, CNN2, CNNM3, CNNM4, CNOT10, CNOT11, CNOT3, CNOT4, COG1, COG3, COMMD5,
COPS6, COQ2, COX19, COX20, CREBZF, CREG1, CRLF3, CRTAP, CRY2, CSNK1A1, CSNK1D, CSRNP2, CSTB, CTDSP2, CTNNAL1, CUL5, CXCL3, CYP2R1, DAB2, DCP1A, DCPS, DCTN1, DDI2, DDX1, DDX17,
DEK, DESI2, DGCR2, DHRS11, DHRS13, DHX15, DHX16, DLC1, DMAP1, DNAH14, DNAJA1, DNAJC12, DOCK8, DPAGT1, DRG2, DUSP1, DUSP3, DVL1, DYNC1H1, DYNC1LI1, DYRK2, E2F3, ECHDC3, EDARADD, EDEM3,
EFR3A, EID2B, EIF2D, EIF4EBP2, EIF4EBP3, EIF4G3, EIF5B, EPB41, EPHB4, EPM2A, ERI1, ERMAP, ERO1B, EXOSC3, F2R, F2RL3, FAAP100, FADD, FADS1, FAF1, FAF2, FAM120B, FAM219B, FAM8A1, FANCE,
FBXL5, FBXO21, FBXO42, FBXO8, FBXO9, FBXW11, FDX1, FEM1C, FH, FIBP, FKBP9, FKRP, FMC1, FMNL3, FOSL1, FOSL2, FUCA2, FUS, FZD1, GADD45A, GALNT11, GBE1, GCLC, GDPD1, GFER,
GINM1, GINS2, GINS3, GLO1, GMPR, GOLIM4, GOLPH3, GOPC, GPER1, GPR107, GSTP1, GTF2B, GTF2E2, GTF2I, GTF3C6, GTPBP8, GUSB, GXYLT1, HCFC1R1, HDDC3, HEBP2, HELZ, HINT3, HMOX2, HNRNPL,
HNRNPLL, HOOK2, HOXB7, HOXB9, HPS3, HSP90AB1, HSPA4, HSPA4L, IARS2, ICAM4, ID1, ID3, IDI1, IER3, IER5, IFT52, IMMP2L, IMMT, IMPDH1, INAFM1, ING1, INSIG1, INTS2, IPO13, IPO9,
IRAK2, IREB2, ITGAV, ITM2B, JAGN1, JMJD1C, JUN, KAT6B, KDELR2, KDM2A, KDM5C, KIF5B, KLF10, KLHDC10, KLHL23, KMT2C, LACTB, LANCL2, LCORL, LHPP, LIPT2, LMAN1, LMO4, LRCH3, LRIF1,
LRP10, LRRCC1, LSM10, LSR, LUC7L2, LYL1, MAGEF1, MAML1, MAN2A1, MAP1LC3C, MAP3K4, MAP3K7, MAP7, MAPK14, MAPKAP1, MARK3, MBLAC1, MBNL2, MCL1, MEAF6, MED27, MED28, MEPCE, METAP1, METTL5,
MEX3B, MGAT1, MGRN1, MGST2, MGST3, MICU2, MKRN3, MLXIP, MMD, MOGS, MON1B, MPP7, MPPE1, MRPL12, MRPL3, MRPL38, MRPL44, MRPS25, MRPS6, MTCH1, MTCH2, MTDH, MTF2, MTFMT, MTHFD2L,
MTMR12, MTMR14, MTMR6, MTX2, MUL1, MUS81, MXI1, MYC, MYLIP, N4BP2L2, NAA16, NAGK, NAPA, NARS2, NBN, NCKAP1, NCOA7, NDC1, NDFIP1, NDUFB2, NDUFC2, NECAP2, NELFCD, NEMF, NFATC3,
NFE2L2, NFKBIE, NFU1, NGLY1, NHP2, NMT2, NR4A2, NT5C, NT5DC1, NUAK2, NUDT15, NUDT16L1, NUP85, NUTF2, NXF1, OSBPL3, OSBPL8, OTUD3, P2RX4, P3H3, P4HA1, PAK4, PANK3, PCF11, PCK2,
PCMTD2, PDCD6IP, PDHB, PDIA4, PDK1, PDLIM1, PDXDC1, PEMT, PET117, PEX6, PGLS, PGM2, PGPEP1, PHACTR2, PHF1, PI4KB, PIAS2, PIGH, PKM, PKN3, PLBD2, PLEKHF2, PNP, PNPT1, PNRC2,
POLB, POLD2, POLE4, POLG2, POLR3E, POM121, PPA2, PPIB, PPM1D, PPP1CB, PPP1R15A, PPP1R2, PPP1R35, PPP6C, PPRC1, PRCC, PRDX1, PRKAR1A, PRKCB, PRR5, PSMD11, PSMD3, PSMD8, PTDSS2, PTPN2,
PTPN4, PTPN7, PWWP2A, PYGL, QRICH1, RAB10, RAB11FIP1, RAB33B, RAB43, RABGGTA, RAD51D, RAF1, RALGDS, RALY, RAP2B, RB1CC1, RBL2, RBM12B, RBM22, RBM28, RBM34, RBM39, RBM45, RBSN, RCC1L,
REEP4, REPIN1, RFESD, RFFL, RHBDD2, RHEB, RIPK1, RLF, RNASEH2C, RNF10, RNF11, RNF111, RNF130, RNF146, RNF168, RNF216, RNF4, RNF7, ROCK2, RPL24, RPL41, RPN2, RPRD2, RPS15, RPS26,
RSPH3, RUBCN, RUSC2, SACK1A, SACK1D, SAE1, SAMSN1, SARAF, SAYSD1, SCAF4, SCG5, SCP2, SEC63, SELENOK, SELENOS, SEPHS2, SERBP1, SESN2, SETD1A, SF3A1, SFPQ, SFXN5, SH3BGRL3, SHF, SIX5,
SLBP, SLC19A2, SLC20A1, SLC25A3, SLC25A32, SLC25A38, SLC30A6, SLC35D1, SLC35E2B, SLC35F5, SLC38A1, SLC38A2, SLC48A1, SLC67A1, SLC8B1, SLTM, SMARCA5, SMARCC1, SMPD2, SMURF1, SNAI1, SNRNP70, SNRPA, SNX14, SNX2,
SNX3, SOCS2, SP3, SPATS2, SPC24, SPG7, SPI1, SQSTM1, SRD5A3, SREBF2, SRRM1, SRSF4, SRSF5, SRSF7, ST6GALNAC4, STAM2, STEAP1B, STK40, STT3B, STX6, SUCO, SUPV3L1, SYCP2L, SYDE2, SYNGR2,
TAF5, TAF6L, TAF7, TAOK2, TARS2, TBC1D25, TBC1D7, TBL2, TDG, TELO2, TES, TEX261, TFE3, TGFBR3, TGM2, THRA, THUMPD1, TIA1, TIAL1, TIPRL, TMBIM4, TMEM115, TMEM134, TMEM168, TMEM170A,
TMEM185B, TMEM214, TMEM237, TMEM38B, TMEM39B, TMEM62, TMEM63A, TMEM9, TMX4, TNFAIP3, TNFSF9, TOB2, TONSL, TOR1A, TP53RK, TPRA1, TRAF3IP2, TRAFD1, TRAPPC12, TRAPPC3, TRDMT1, TRIM24, TRIM37, TRIM4, TRIM65,
TSC22D2, TSEN15, TSLIG3C, TTC17, TUBA1B, TUG1, TWF1, TXNDC11, UBE2D1, UBE2H, UBE2K, UBE2S, UBE2Z, UBE4B, UBIAD1, UBL3, UBP1, UBR2, UBXN7, UHMK1, UNC119B, UNC13B, UPF1, USF2, USP1,
USP10, USP47, USP48, VAMP1, VHL, VKORC1L1, VPS33A, VPS39, VSIR, WASL, WDR41, WDR44, WDR45B, WDR47, WDR82, WFIKKN1, WHAMM, WRAP73, XIAP, XPA, XPR1, XXYLT1, YIPF6, YLPM1, YTHDC2,
ZBTB2, ZBTB35, ZC3H11A, ZC3H6, ZC3H7B, ZFP64, ZFR, ZHX1, ZNF165, ZNF266, ZNF281, ZNF282, ZNF292, ZNF341, ZNF346, ZNF428, ZNF593, ZNF627, ZNF692, ZNF714, ZNF747, ZNF782, ZNF785, ZNHIT2, ZYG11A

Study: PMID:29590119
